Organism: Homo sapiens
Source: DSigDB
Evidence: ChEMBL activity

Targets (3):
- DAGLA (diacylglycerol lipase alpha)
- PNLIP (pancreatic lipase)
- DAGLB (diacylglycerol lipase beta)

Compound: orlistat
